ZNF581 (zinc finger protein 581)
Homo sapiens, ChEA3 tissue library, muscle

Content: genes co-expressed with the factor in samples of this tissue

Co-expressed genes (300):
VPS37D, STX5, PGLS, RPL28, SNAPC2, NFKBIL1, TRIP6, GPR108, KDELR1, SPATC1L, GPX1, TMEM115, RPL18, GRINA, GNB2, ENKD1, UBE2I, ACD, YIPF3, EVA1B, MEN1, SLC75A1, MAPK7, DLG4, FAM174C,
VKORC1, RHOG, TMEM240, POLDIP3, RPLP0, PLD2, RBCK1, PHF13, UNC119, FKBP8, ZNF598, BAX, SLC39A1, BBC3, SPATA2L, IER5L, SF3A2, PCGF2, BAD, NOB1, MOSPD3, VAT1, BTBD2, KXD1, ZFPL1,
RAB13, TRAF7, RELA, DNAL4, TSEN34, ZNF580, PUSL1, MROH6, SLC10A3, LRRC75B, CRTAP, AK8, MVB12A, HS1BP3, KLF16, PRKCSH, RNF26, AIP, HEBP1, RAB34, CDIPT, PMM1, FNDC11, TPRA1, MPG,
STX10, LRRC42, RCE1, NME3, JAGN1, ERGIC3, MTX1, CERS2, SHISA5, TRIR, WIPI2, APRT, UNC119B, MGAT1, MED29, BACC1, RNPEP, JOSD2, RPL27A, DPM2, PIERCE1, MAD2L2, KLHL17, MAPK3, HDAC7,
GUK1, GNL1, RPS11, SLC1A5, CLTA, SSH3, C17orf58, RABAC1, LDOC1, SLC29A3, CLIP3, BORCS8-MEF2B, EFNA4, SIRT6, ETV2, TMEM39B, RPL10, TSPAN4, RPUSD1, TOP1MT, TFE3, WDR45B, CBX8, IP6K1, RETREG2,
C1QTNF12, CDC42EP5, LZTS2, CHMP1A, APH1A, SCAMP4, NHLRC4, RUSF1, TMEM222, PLCD1, NLE1, RASSF1, FBXO17, EIF3F, SLC35B2, VMA22, EFEMP2, FKBPL, GNPDA1, MRGBP, ADISSP, SDF4, SLC25A1, TKT, TMEM9,
PRRT1, SGSH, MTCH1, FEZ1, TSSK6, SHKBP1, ZNF408, MAN2B1, ETHE1, DAXX, SIGIRR, GPR137, FBXW9, CORO1B, HAUS7, ZDHHC8, CHID1, MANBAL, FDXR, OXLD1, GRN, COASY, TSC22D4, TRADD, CCDC85B,
GLMP, SELENOM, AC018755.16, ABHD8, FGD1, MESP2, RFNG, CD81, AGTRAP, GRIN3B, RHBDD2, POLR2E, RPL13A, ENTREP3, CYBA, TNFRSF1A, RGS19, TMEM54, RPL18A, DRAM2, IKBKG, RPL19, C17orf100, CCDC102A, ARHGDIA,
NRM, PEPD, EIF3D, BLOC1S4, YIPF2, METRNL, NMRAL1, NADK, MZT2B, SPG21, INTS5, OGFR, SMPD2, CARHSP1, RPLP2, PYCARD, GALK1, DVL2, AP2A1, PHF1, NSMF, IMPDH2, ABHD14B, PPP4C, MED15,
PTMS, CNPY3, PIK3R2, PCSK4, DALRD3, LMF2, CANT1, APOBEC3C, SND1, HMGA1, HPS1, PAXX, NYAP1, UBA52, CIB1, ASMTL, CLIP2, RAB35, MGAT4B, CAPN5, PEF1, TAGLN2, OTUD5, RRAS, SSR2,
ZNF837, ERF, ELOF1, PERP, NPM2, SLC35H1, SCAMP2, TVP23C-CDRT4, PHF23, CHST14, HMG20B, GNAI2, RHBDL1, PABPC1, C8orf58, ZDHHC18, NAB2, OPRL1, SORBS3, SSBP4, UBE2Q1, NFKBIE, TRIM11, WDR54, SLC25A6,
COL6A2, TMEM198, APC2, CACNB3, TM9SF1, GPSM1, MXRA8, PKN1, KCND1, ORAI3, PIANP, RAC1, NUDT18, ZNF446, FAU, TRPV4, METTL26, CLEC11A, ARF5, TRMT61A, HSD17B14, CSNK1G2, SAXO4, TCTN3, RAB20
